GO term: calcium:proton antiporter activity
Species: Candida albicans SC5314
Database: Gene Ontology annotations
Description: Enables the transfer of a solute or solutes from one side of a membrane to the other according to the reaction: Ca2+(in) + H+(out) = Ca2+(out) + H+(in).
Identifier: GO:0015369
Synonyms: calcium:hydrogen antiporter activity
Parent terms: is a calcium:monoatomic cation antiporter activity; is a metal cation:proton antiporter activity
Aspect: molecular function
Evidence codes: IBA biological aspect of ancestor

Genes annotated directly (2):
- VCX1 (Vcx1p): enables, IBA
- CAALFM_CR10800CA (uncharacterized protein): enables, IBA
